LDAF1 (Homo sapiens): relations recorded in curated interaction databases

LDAF1 interacts with ACBD5 (BioGRID) [PMID 34079125]; AUP1 (BioGRID) [PMID 33961781]; BSCL2 (BioGRID) [PMID 33961781]; C3orf52 (BioGRID) [PMID 33961781]; CACFD1 (IntAct/BioGRID) [PMID 21516116, 25416956]; CC2D1A (BioGRID) [PMID 33961781]; CCDC12 (BioGRID) [PMID 33961781]; CLEC14A (IntAct/BioGRID) [PMID 28514442, 33961781]; COP1 (BioGRID) [PMID 33961781]; COQ8A (IntAct/BioGRID) [PMID 25416956, 25910212]; CTC1 (BioGRID) [PMID 33961781]; CYB5R3 (BioGRID) [PMID 33961781]; EGFR (BioGRID) [PMID 28065597]; ELAVL1 (BioGRID) [PMID 19322201]; ENDOD1 (BioGRID) [PMID 33961781]; EZH2 (BioGRID) [PMID 27634302]; FAF2 (IntAct/BioGRID) [PMID 26186194, 28514442, 33961781]; FAM241A (BioGRID) [PMID 33961781]; GAD2 (IntAct/BioGRID) [PMID 25416956, 32296183]; GIMAP2 (BioGRID) [PMID 33961781]; HSD17B11 (BioGRID) [PMID 34079125]; HSD3B7 (BioGRID) [PMID 34079125]; IL17F (BioGRID) [PMID 33961781]; MB21D2 (BioGRID) [PMID 33961781]; MLYCD (BioGRID) [PMID 33961781].
LDAF1 interacts with MTMR6 (BioGRID) [PMID 33961781]; MTMR9 (BioGRID) [PMID 33961781]; PARP2 (IntAct) [PMID 21812934]; RAB14 (BioGRID) [PMID 33961781]; RAB1B (BioGRID) [PMID 33961781]; RAB2B (BioGRID) [PMID 33961781]; RAB5C (BioGRID) [PMID 34079125]; RNF26 (BioGRID) [PMID 33961781]; RTN2 (BioGRID) [PMID 33961781]; RTP2 (BioGRID) [PMID 33961781]; S100B (IntAct/BioGRID) [PMID 26871637]; SEC22A (IntAct/BioGRID) [PMID 32296183]; SEC61B (BioGRID) [PMID 34079125]; SEC62 (BioGRID) [PMID 34079125]; SLC19A2 (BioGRID) [PMID 33961781]; SLC35G1 (BioGRID) [PMID 33961781]; SLC44A1 (BioGRID) [PMID 33961781]; SLC48A1 (IntAct/BioGRID) [PMID 32296183]; STN1 (BioGRID) [PMID 33961781]; SYT16 (IntAct/BioGRID) [PMID 32296183]; TM2D3 (BioGRID) [PMID 33961781]; TMEM19 (IntAct/BioGRID) [PMID 32296183]; TMEM270 (BioGRID) [PMID 33961781]; TMT1A (BioGRID) [PMID 34079125]; TSPAN16 (BioGRID) [PMID 33961781].
LDAF1 interacts with USE1 (BioGRID) [PMID 33961781]; VAPA (BioGRID) [PMID 34079125]; ZNF391 (BioGRID) [PMID 25416956]; ZNF518A (BioGRID) [PMID 33961781].